# Tle1 (transducin-like enhancer of split 1)

Organism: Mus musculus
Source: ChIP-Atlas target genes
Method: ChIP-seq peaks within 1 kb of the transcription start site, averaged over public experiments; at most 1,000 genes are listed

Genes ranked by mean peak score (1000):
Ddhd2, Pax6, Prdm13, Elmo2, Bnip3, Tbc1d10b, Mylpf, Mrpl37, Cyb5rl, Dpp9, Hes3, Neurog1, Dipk1c, Atoh1, Rev1, Fam181a, Sox12, Rsbn1, Gadd45g, Negr1, Usp28, Crtc1, Tex26, Mbd3, Mapk8,
Serpinb8, Sertad1, Borcs5, Odad4, Dynll1, Hes1, Nampt, Zfp142, Bcs1l, Zkscan6, Il10ra, Plekhd1, Kcne2, Neurog2, Prdm12, Eif4e2, Agtpbp1, Myo10, Cpn1, Atf7, Crygf, Pgrmc2, Ypel2, Ddx50, Eid1,
Mobp, Tecrl, Dmxl2, Sema3c, Nedd4, Khdrbs1, Matr3, Tmem131l, Arhgef28, Ascl1, Myrip, Ino80c, Dnhd1, Cryzl2, Hipk2, Rfx6, Magi1, Sds, Serinc1, Lsm14b, Mapk6, Zbed4, Crppa, Dcaf4, Gtf3c6,
Tagln3, Or2d3b, Slc37a3, Shroom2, Prune2, Lpar1, Cyth1, Bcl2l11, Prkrip1, Dct, Rgs16, Macrod1, Rai1, Nedd9, Usp49, Cdk5r1, Ttll4, Insm1, Cilk1, Vit, Nppa, Sdk1, 6430548M08Rik, Gcnt2, Thrap3,
Foxp1, Zbtb8os, Rbbp4, Sh3bp5, Vwde, Ccno, Fkbp4, Junb, Hmgn1, Arf6, Map1a, Ccdc85b, Gclc, Ctnnbl1, Dnal4, Akirin2, Trappc10, Bahcc1, Zcwpw1, Mepce, Pheta1, Mga, Hoxc5, Lysmd3, Zmym5,
Serf2, Prr5l, Cnr1, Odc1, Tle6, Tnk2, Sema3a, Oacyl, Klf4, Gli3, Fkbp7, Smarca2, Polg, Scaf8, Ralgapa2, Hoxb5, Gm973, Tmem243, Hoxa2, Gjb3, Hes5, Ube2n, Rbbp6, Nr4a2, Ube2j1,
Cxcl15, Insig1, Acot1, Stmn1, Gm33989, Eif4h, Ldb1, Spag9, Dhrs13, Gm4791, Neurog3, Zfhx4, Plcb4, Dcun1d1, Ell, Gse1, Apbb1, Arl4a, Minar2, Kit, Polr3h, Prpsap1, Sulf1, Clmb, Smco4,
Nrbf2, Crb1, Ca14, Letmd1, Pou3f2, Abhd10, Ints6, Camk4, Osbpl1a, Pimreg, Odf1, Or8b8, Inmt, Fgf5, Clptm1l, Smoc1, Kctd5, Celf3, BC048679, Slc43a1, Scgb1a1, Psmd5, Otx1, Fignl1, Tbkbp1,
Fgd4, Bcl7c, Zscan26, Kcnmb2, Hvcn1, Kmt5c, Sik1, Vps11, Fam170a, Tnrc6c, Tubd1, Rps6kb1, Tab1, Kmt2b, B230219D22Rik, Grap2, Ypel1, Fxr2, Ppp2r3a, Zc3h12c, Hoxa4, Mtus1, Sbk1, Pcdh18, Kctd14,
Kif21a, Dll1, Mcc, Chn2, Usp1, Polr3gl, Sugp2, Armc6, Txnip, Abcc10, Gnat3, Ccn2, Lef1, Ptprz1, En2, Foxred2, Birc6, Arfgef1, Arrb2, Rundc3b, Sulf2, Cdh6, Ptpn4, Eeig2, Ptger2,
Dynlt1b, Coq8a, Taok2, Ppp1r8, Spata18, Smad6, Rapgef2, Spc24, Lmbr1, Akr1b1, Usp34, Gtf3a, Elavl4, Bicdl1, Tet3, Rbm20, Caprin1, Stox2, Tpgs2, Fbxo16, AW554918, 9930012K11Rik, Map2k6, Rlf, Hdgf,
Mzt1, Bora, Akr1c13, Cdca7, Tars3, Acvr2a, Edrf1, Eps15, Trp53bp1, Herpud1, Rrh, Zbtb18, D7Ertd443e, Rnf144b, Tmem171, Crabp2, Greb1l, Elovl2, Slc3a2, Tm6sf2, Ehd1, Ints14, Gp2, Lcor, Ift140,
Bhlhe22, Tex14, Rhobtb3, Rfc5, Hacd1, Rnf115, Polr3c, Zfp524, Fiz1, Tada1, Arih2, Gbe1, D16Ertd472e, Ankrd6, Fzd2, Gem, Btbd17, Mrfap1, Cpeb2, Dnah5, Efcab14, Etv5, Baiap2l1, Cfap20, Phf14,
Coxfa4, Alkbh5, Mrps26, Jmy, Smad1, Sash1, LTO1, Lipt2, Vcp, Xylt2, Frmd4a, Cdkn2aip, Tm9sf3, Msl2, Prkci, Dach1, Ubb, Parp6, Mbd6, Fbxw8, Cep85, Smc6, Gm3173, Gen1, Zfp608,
Stimate, Hmgn2, Spsb4, Fez1, Dcaf15, Homer3, Rad23b, Zfp358, Lap3, Brwd1, Mgat4c, Catsperg1, Trim2, Samd1, Slfn8, Ttk, Ppp4r1, Ndufv1, Ccdc77, Dusp7, Lingo4, Tbc1d1, Cacna1c, Cstf2, Usf3,
Ptp4a3, Rheb, Rps6ka4, Pcyt1b, Hacl2, St8sia3, Cimip6, Kdm4c, Ap5s1, Golga5, Arhgef2, Bag6, Tpp2, Amy1, Ryr2, Hdac2, Ino80d, Slc35f2, Timm23, Parg, Actb, Mllt1, Atxn7l3, Spg7, Cfap418,
Urb1, Trerf1, Pgs1, Aff1, Klf16, Col22a1, Bace2, Cecr2, Tvp23b, Cpap, Pappa2, Lmnb1, Zkscan5, Atg4c, Spp2, Cckar, Noct, Spast, Pknox1, Septin3, Ccdc134, Sh2b2, Itgb8, Usp22, Arhgef19,
Pdyn, Yy1, Pfkl, Ank2, Acsl1, Hook2, Patl1, Zfp24, Mxd4, Fbxo30, Ndufb4, Tshr, Pspc1, Zfp526, Percc1, P2rx3, Syncrip, Tcim, Gpi1, Myl4, Cdc27, Hsdl2, S100a13, S100a1, Maob,
Ppia, Dcakd, Dnajc13, Alyref2, Eva1b, Tgif1, Susd6, Dap, Runx1t1, Igfbp6, Klb, Klhl15, Ufsp2, Cfap96, Tbx20, Paip2, Otud7b, Hey1, Stk11ip, Gpr3, Emb, Amotl2, Ndufs8, Vezf1, Atp5mc2,
Olig2, Clic4, Arpp21, Pim1, Prmt8, Gpm6a, Urb2, Ubl3, Taf5l, Klhl5, Jpt1, Slc26a6, Kctd12, Dlg1, Gusb, Gtf2a1l, Pum1, Grb2, Rnmt, Mims1, Pmch, Prrc2a, Sgpp1, Otx2, Ogdh,
Vamp9, Srsf6, Rpl3, Or5an11, Zfp60, Sox6, Hnrnpa2b1, Cbx3, Ddi2, Rnf5, Mfsd2a, Ifih1, Nrep, Spred2, Chrna6, Ppm1k, Mxd3, Mthfd1l, Hoxb3, Tpd52, Dennd2a, Aebp2, Magi3, Prkcd, Brd1,
Mertk, Hax1, Tanc2, Trim71, Nr1d1, Nt5c2, Pou2f1, Drgx, Prok2, Pnrc1, Tbc1d16, Ccdc40, Ttll12, Elk1, Sptbn2, Dek, Rictor, Klf9, Sil1, Blvrb, Ice1, Dusp2, Calca, Foxd1, Arhgap33,
Ccdc12, Art5, Errfi1, Neto2, Nop16, Higd2a, Cox5a, Pacc1, Xrcc5, Ark2c, Ing1, Zkscan1, Disp1, Glipr1l3, Rbpj, Abcg2, Gm3488, Eif4g2, Lpar6, Enpp3, Zfp78, Uspl1, Acbd6, 6820408C15Rik, Gga1,
Trib1, Ugt1a9, Sema4b, Grcc10, Zfp865, P2ry2, Hpse, Dleu7, Btg3, Rcan2, Ttc39b, Miga2, Trim37, Ywhah, Itpka, Zbtb44, B3gnt9, Armcx4, Ddx4, Ccnt2, Ube2b, Rap1b, Lcorl, Ap1g2, Ptpre,
Retreg2, Cnppd1, Azin1, Kpna3, Csde1, Skil, Nup50, A930018P22Rik, Tle1, Tcp11l1, Mad2l2, Rnf38, Lmo4, Zdhhc9, Or52ab7, Brd10, Zmynd19, Ldhb, Hnrnpr, Oasl1, Mrpl17, Tle4, Kbtbd8, Rpl36, Pgm2l1,
Pcmtd2, Lig3, Zcchc3, Lrp2, Smim30, Gxylt2, Glul, Rasd2, Gldc, Dnajc16, Tnrc18, Ednrb, Ciart, Shc1, Cks1b, Abhd11, Gsn, 2610318N02Rik, Luc7l2, Fam222a, Dynlt1f, Dynlt1c, 1810055G02Rik, Psmd11, Sun3,
Gm11992, Dusp6, Six2, Phc2, Atad2, Arih1, Slc35e1, Slc25a51, Ferd3l, Vcan, Pole4, Trmt2a, Ranbp1, Fbln1, 1700113H08Rik, Acvr2b, Tmcc3, Serpinb6c, Marco, Rpp14, Htd2, Ranbp9, Oma1, Ppt2, Kxd1,
Hspa9, Socs3, Surf4, Stkld1, Mpp3, Sall1, Dusp5, Akap11, Arg1, Rab3il1, Gpn3, Fam216a, Cdk15, Foxo3, Zfp821, Zdhhc5, Sc5d, Tesk2, Cfap97, Elmo1, Wipi2, Dazap1, Kdm7a, Acvr1, Nova1,
Dmac2, C330018D20Rik, Osbpl2, H3f3a, Ergic3, 6430550D23Rik, Cdkn2a, Pabpc1, Pgap2, Nup98, Rab34, Lmln, Fam162a, Evl, Mix23, Igf2bp3, Fam169a, Pcbp1, Ogfrl1, Lzts2, Lipt1, Wwc2, Gsk3a, Clpx, Rras,
Chchd1, Zfp148, 4931414P19Rik, Nr2f6, Efhc1, Dmxl1, Hnrnpf, Scgb3a2, Pbx4, Atoh8, Pla2g15, Acaa1a, Atg2a, Ptpn14, Ddah2, H1f0, Fam32a, Cnnm3, Adck5, Slc16a1, Sox2, Ano3, Sco2, Hcfc2, Ring1,
Npsr1, Ccdc126, Gmeb2, Dynlt4, Sppl2a, Smarcc1, Nanog, Hkdc1, Gm3752, Aldh3a2, Rnaseh2b, Ubald1, Tbcel, Sox1, Plk2, Tmem167b, Six5, Rfx4, Qrich1, Pcyt1a, Ddx39b, Mycl, BC034090, Spsb1, Otub1,
Rab36, Raph1, Ntmt1, Gm33933, Poldip3, Arvcf, Baz1b, Wdr95, Smg1, Sde2, Dtnb, H3c8, Ank3, Pcdhac2, Panx1, Ndst4, Zbtb7c, Top3a, Smcr8, Pdk3, Lix1, Mcpt8, Vax1, Mycbp, Gnpnat1,
Dntt, Icam5, Ptch1, Arsg, Uqcc6, Nek2, Adissp, Ccne2, Map2k4, Pum2, Mex3c, Cluh, Myt1, Mast2, Arhgap24, Vkorc1, Ptprg, Asb7, Myl2, Tead1, Vdac3, Mrps17, Map3k9, Mtrex, Dhx29,
Lin7c, Hnrnpd, Rora, Lrp12, Ak1, Pnkd, Zfhx2, Zfp653, Eif4g1, Keap1, Sema3f, Arln, Map3k5, Gm3005, Ndufs3, Kbtbd4, Fam120c, Mlc1, Kcnip2, Metrn, Arid1a, B4gat1, Trnp1, Gprin1, Mrpl45,
Prokr2, Zfp696, 4930591A17Rik, Fasn, Agr2, Armc5, Gpr146, Dsc2, Pex39, Rcor2, Ankrd11, Pole3, 4933430I17Rik, Srsf3, Ptma, Lpin2, Slc15a3, Gm527, Shb, Prelp, Ppp1r10, Mphosph10, Mcee, Nhlh2, C6,
Pcbp4, Bltp2, Zfp553, Zfp740, Kcnh2, Ago1, Rybp, Dtx4, Thap4, Tcf12, Atg4b, Lhfpl7, Usp37, Apc, Tbx18, Bpifa5, Pgk1, Cotl1, Lrrtm2, Ap5b1, Ric1, Pik3r3, Angpt2, Tiparp, Gnai1,
Pak1ip1, Or51q1, Ubxn10, Ttc32, Pla2g2c, Gli2, Cdv3, Phf20l1, Lin7a, Marchf5, Cpeb3, Tcerg1, Peli2, Eno1, Hlcs, Dusp10, Bach1, 1700056E22Rik, Shroom3, Sox8, Sh3d19, Vegfc, Srpk3, Il10rb, Asf1a,
Nadk2, Tsr1, Sgsm2, Ube2d3, Ralb, Suco, Rbm18, Mrrf, Cish, Gclm, Filip1, Schip1, Pes1, Mmgt2, Lrrc75a, Hoxd1, Larp1, Fam53b, Tph1, Med25, Angpt1, Cdkn1a, Ahcyl2, Nr2f2, Cbln1,
Nin, Smad7, Gnb1, Dennd11, Camk2n1, Anapc5, Slc16a6, Mbd4, Ift122, Scamp4, Pals2, Adat3, 2310022B05Rik, Ptf1a, Nckap5l, Mesd, Psme1, Ezh1, Krt222, Pick1, Dcaf1, Pim2, Cbx5, Gm8439, Asph,
Zfp251, Rhof, Actn4, Hoxa5, Espl1, Birc2, Aven, Tlx1, Msi1, Tfdp2, Plekhb1, Map2, Tmem120b, Igdcc3, Hnrnpa1, Ppara, Mier3, Bmi1, Cers2, Hsd17b4, Gm2237, Erf, Elk4, Yipf6, Syde2
